autosomal recessive nonsyndromic deafness 113
Homo sapiens, Rat Genome Database disease ontology annotations

An autosomal recessive nonsyndromic deafness characterized by postlingual progressive hearing impairment that has material basis in homozygous or compound heterozygous mutation in the CEACAM16 gene on chromosome 19q13.

Identifier: DOID:0111636
Synonyms: autosomal recessive deafness 113; DFNB113; Hhearing loss, autosomal recessive 113
Parent terms: is a autosomal recessive nonsyndromic deafness
Evidence codes: IAGP association of genotype and phenotype

Genes annotated directly (1):
- CEACAM16 (CEA cell adhesion molecule 16, tectorial membrane component): IAGP from OMIM
